negative regulation of amyloid-beta clearance
Homo sapiens, Gene Ontology annotations

Any process that stops, prevents or reduces the frequency, rate or extent of amyloid-beta clearance.

Identifier: GO:1900222
Synonyms: down regulation of beta-amyloid clearance; down-regulation of beta-amyloid clearance; downregulation of beta-amyloid clearance; negative regulation of beta-amyloid clearance
Parent terms: is a negative regulation of multicellular organismal process; is a regulation of amyloid-beta clearance
Regulates: negatively regulates amyloid-beta clearance
Aspect: biological process
Evidence codes: IDA direct assay; IEA electronic annotation; IGI genetic interaction; IMP mutant phenotype; ISS sequence or structural similarity

Genes annotated directly (11):
- IFNGR1 (interferon gamma receptor 1): involved in, ISS (occurs in microglial cell); IEA
- MIR1908 (microRNA 1908): acts upstream of, IDA (occurs in monocyte) PMID:29635818
- LRPAP1 (LDL receptor related protein associated protein 1): involved in, IGI with LRP1 PMID:19098903
- SRF (serum response factor): acts upstream of, IMP PMID:19098903
- MIR34A (microRNA 34a): involved in, ISS (occurs in microglial cell; occurs in brain)
- SREBF2 (sterol regulatory element binding transcription factor 2): involved in, IMP PMID:19098903
- TNF (tumor necrosis factor): involved in, ISS (occurs in microglial cell); IEA
- CYP51A1 (cytochrome P450 family 51 subfamily A member 1): involved in, ISS (occurs in microglial cell); IEA
- HMGCR (3-hydroxy-3-methylglutaryl-CoA reductase): involved in, ISS (occurs in microglial cell); IEA
- IFNG (interferon gamma): involved in, ISS (occurs in microglial cell)
- MYOCD (myocardin): acts upstream of, IMP PMID:19098903

Complexes and other annotated entities (1):
- hsa-miR-7-5p: acts upstream of, IDA (occurs in neuron) PMID:31501273
